Disease: neurocirculatory asthenia
Species: Drosophila melanogaster
Database: Alliance of Genome Resources disease annotations
Description: A somatoform disorder that involves heart disease symptoms without any identifiable physiological abnormalities.
Identifier: DOID:11569
Synonyms: cardiac neuroses; cardiac neurosis; cardiovascular malfunction arising from mental factors; cardiovascular neurosis; Da Costa's syndrome; Effort Syndrome
Parent terms: is a anxiety disorder; is a somatoform disorder
Child terms with annotated genes: Orthostatic Intolerance (3)
Evidence codes: IEA electronic annotation

Associated genes (4):
- DAT (Dopamine transporter): implicated via orthology, IEA based on SLC6A2 (Hsa)
- Galphas (G protein alpha subunit s): implicated via orthology, IEA based on GNAS (Hsa)
- Gbeta13F (G protein beta subunit 13F): implicated via orthology, IEA based on GNB3 (Hsa)
- mt:ND2 (mitochondrial NADH-ubiquinone oxidoreductase chain 2): implicated via orthology, IEA based on MT-ND2 (Hsa)

Further genes annotated to more specific terms (2):
Tbh Hsc70-3
